Organism: Sus scrofa
Source: Gene Ontology annotations
Aspect: biological process
Evidence codes: IBA biological aspect of ancestor

Genes annotated directly (1):
- CDA (cytidine deaminase): involved in, IBA

GO term: deoxycytidine catabolic process
The chemical reactions and pathways resulting in the breakdown of deoxycytidine, 2-deoxyribosylcytosine, one of the four major nucleosides of DNA.
Identifier: GO:0006217
Synonyms: deoxycytidine breakdown; deoxycytidine catabolism; deoxycytidine degradation
Parent terms: is a deoxycytidine metabolic process; is a pyrimidine deoxyribonucleoside catabolic process
